# purine nucleobase biosynthetic process

Organism: Xenopus tropicalis
Source: Gene Ontology annotations
Aspect: biological process
Evidence codes: IEA electronic annotation

The chemical reactions and pathways resulting in the formation of purine nucleobases, one of the two classes of nitrogen-containing ring compounds found in DNA and RNA, which include adenine and guanine.

Genes annotated directly (3):
- LOC100485140 (trifunctional purine biosynthetic protein adenosine-3): acts upstream of or within, IEA
- gart (phosphoribosylglycinamide formyltransferase, phosphoribosylglycinamide synthetase, phosphoribosylaminoimidazole synthetase): acts upstream of or within, IEA
- ppat (phosphoribosyl pyrophosphate amidotransferase): acts upstream of or within, IEA

Further genes annotated to more specific terms (4):
- ada.2 (adenosine deaminase, gene 2)
- ada (adenosine deaminase)
- hprt1 (hypoxanthine phosphoribosyltransferase 1)
- aprt (adenine phosphoribosyltransferase)

Identifier: GO:0009113
Synonyms: purine base anabolism; purine base biosynthesis; purine base biosynthetic process; purine base formation; purine base synthesis
Parent terms: is a purine nucleobase metabolic process; is a nucleobase biosynthetic process; is a purine-containing compound biosynthetic process
Child terms with annotated genes: purine nucleobase salvage (4); adenine biosynthetic process (3); guanine biosynthetic process (1); hypoxanthine biosynthetic process (2)
